# invasive lobular carcinoma

Organism: Mus musculus
Source: Alliance of Genome Resources disease annotations
Evidence codes: IEA electronic annotation

A breast lobular carcinoma that is characterized by infiltration into the tissue of the breast outside of the lobule where it originated.

Associated genes (9):
- Fasl (Fas ligand): marker via orthology, IEA based on FASLG (Hsa)
- Cd44 (CD44 antigen): implicated via orthology, IEA based on CD44 (Hsa)
- Ctnnb1 (catenin beta 1): marker via orthology, IEA based on CTNNB1 (Hsa)
- Erbb2 (erb-b2 receptor tyrosine kinase 2): marker via orthology, IEA based on ERBB2 (Hsa)
- Ccnd1 (cyclin D1): implicated via orthology, IEA based on CCND1 (Hsa)
- Cdh1 (cadherin 1): marker via orthology, IEA based on CDH1 (Hsa)
- Stat5a (signal transducer and activator of transcription 5A): marker via orthology, IEA based on STAT5A (Hsa)
- Ccnd2 (cyclin D2): implicated via orthology, IEA based on CCND2 (Hsa)
- Ctnna1 (catenin alpha 1): marker via orthology, IEA based on CTNNA1 (Hsa)

Identifier: DOID:3457
Synonyms: infiltrating lobular carcinoma; invasive lobular breast carcinoma
Parent terms: is a breast lobular carcinoma
